microRNA set: NONMMUG037818
Species: Mus musculus
Database: miEAA, NPInter mature

microRNAs (77):
mmu-miR-128-3p, mmu-miR-134-5p, mmu-miR-135a-5p, mmu-miR-135b-5p, mmu-miR-138-5p, mmu-miR-142a-3p, mmu-miR-144-3p, mmu-miR-146a-5p, mmu-miR-146b-5p, mmu-miR-153-3p, mmu-miR-17-5p, mmu-miR-181a-5p, mmu-miR-181b-5p, mmu-miR-181c-5p, mmu-miR-181d-5p, mmu-miR-186-5p, mmu-miR-187-3p, mmu-miR-1962, mmu-miR-199a-5p, mmu-miR-199b-5p, mmu-miR-19a-3p, mmu-miR-19b-3p, mmu-miR-204-5p, mmu-miR-205-5p, mmu-miR-20a-5p,
mmu-miR-211-5p, mmu-miR-217-5p, mmu-miR-218-5p, mmu-miR-291a-3p, mmu-miR-294-3p, mmu-miR-296-5p, mmu-miR-299a-5p, mmu-miR-299b-3p, mmu-miR-302b-3p, mmu-miR-302c-3p, mmu-miR-302d-3p, mmu-miR-320-3p, mmu-miR-326-3p, mmu-miR-328-3p, mmu-miR-33-5p, mmu-miR-330-5p, mmu-miR-331-3p, mmu-miR-339-5p, mmu-miR-365-3p, mmu-miR-376b-3p, mmu-miR-382-5p, mmu-miR-409-3p, mmu-miR-411-3p, mmu-miR-433-3p, mmu-miR-448-3p,
mmu-miR-485-5p, mmu-miR-486a-5p, mmu-miR-488-3p, mmu-miR-491-5p, mmu-miR-493-3p, mmu-miR-497a-5p, mmu-miR-500-3p, mmu-miR-501-3p, mmu-miR-5129-3p, mmu-miR-532-5p, mmu-miR-543-3p, mmu-miR-544-5p, mmu-miR-582-5p, mmu-miR-6240, mmu-miR-6339, mmu-miR-6383, mmu-miR-6386, mmu-miR-6395, mmu-miR-6539, mmu-miR-665-3p, mmu-miR-682, mmu-miR-7002-3p, mmu-miR-7229-5p, mmu-miR-7670-3p, mmu-miR-802-5p,
mmu-miR-882, mmu-miR-93-5p
